# keratoacanthoma

Organism: Rattus norvegicus
Source: Rat Genome Database disease ontology annotations
Evidence codes: ISO sequence orthology

A benign, non-neoplastic, usually self-limiting epithelial lesion closely resembling squamous cell carcinoma clinically and histopathologically. It occurs in solitary, multiple, and eruptive forms. The solitary and multiple forms occur on sunlight exposed areas and are identical histologically; they affect primarily white males. The eruptive form usually involves both sexes and appears as a generalized papular eruption.

Genes annotated directly (3):
- Notch1 (notch receptor 1): ISO from ClinVar PMID:27283355
- Notch2 (notch receptor 2): ISO from ClinVar PMID:27283355
- Pik3ca (phosphatidylinositol-4,5-bisphosphate 3-kinase, catalytic subunit alpha): ISO from ClinVar PMID:22949682

Further genes annotated to more specific terms (2):
Tgfbr1 Nlrp1a

Identifier: DOID:3149
Synonyms: Keratoacanthomas
Parent terms: is a skin squamous cell carcinoma
Child terms with annotated genes: Ferguson-Smith tumor (1); Multiple Self-healing Palmoplantar Carcinoma (1)
